Organism: Candida dubliniensis CD36
Source: Gene Ontology annotations
Aspect: biological process
Evidence codes: IEA electronic annotation

Genes annotated directly (1):
- CD36_16990 (Zn(2+) transporter): acts upstream of or within, IEA

GO term: intracellular cobalt ion homeostasis
A homeostatic process involved in the maintenance of a steady state level of cobalt (Co2+) ions within a cell.
Identifier: GO:0006877
Synonyms: cellular cobalt ion homeostasis
Parent terms: is a intracellular monoatomic cation homeostasis; is a inorganic ion homeostasis
